Gene set: positive regulation of smooth muscle cell migration
Species: Homo sapiens
Database: Harmonizome dataset GO Biological Process Annotations
Description: Any process that activates, maintains or increases the frequency, rate or extent of smooth muscle cell migration. (Gene Ontology, GO_0014911)
Link: http://amigo.geneontology.org/amigo/term/GO:0014911
Set type: biological process
Association: gene-biological process associations from curated gene annotations
Measurement: association by literature curation

Genes (19):
- SRC (SRC proto-oncogene, non-receptor tyrosine kinase)
- RAB5A (RAB5A, member RAS oncogene family)
- PDGFB (platelet derived growth factor subunit B)
- P2RY6 (pyrimidinergic receptor P2Y6)
- RETN (resistin)
- RPS6KB1 (ribosomal protein S6 kinase B1)
- AIF1 (allograft inflammatory factor 1)
- BCL2 (BCL2 apoptosis regulator)
- NOX4 (NADPH oxidase 4)
- IGF1 (insulin like growth factor 1)
- ITGA2 (integrin subunit alpha 2)
- SEMA6D (semaphorin 6D)
- CCL5 (C-C motif chemokine ligand 5)
- VTN (vitronectin)
- PDE4D (phosphodiesterase 4D)
- NRP1 (neuropilin 1)
- CAMK2D (calcium/calmodulin dependent protein kinase II delta)
- LPAR1 (lysophosphatidic acid receptor 1)
- PDGFRB (platelet derived growth factor receptor beta)
